Gene list: MV411 HAEMATOPOIETIC AND LYMPHOID TISSUE
Species: Homo sapiens
Database: Enrichr library Cancer Cell Line Encyclopedia
Set type: genes highly expressed in a cancer cell line relative to other lines
Resource: https://portals.broadinstitute.org/ccle/home

Genes (352):
GLI4, GGT5, NKG7, CHCT1, LILRA2, ZNF438, CTSG, MPEG1, LGALS9, CD33, LOC157627, PRKY, DENND1C, ZNF784, SPNS3, IRF5, LTB4R, NFAM1, MCEMP1, ITGAL, PAN3-AS1, LOC285954, CYTH4, PLD4, ADGRE2,
CD4, ADGRF2P, BRD4, FBXL20, KCNK4, ANKRD13D, HDAC10, LILRB2, KIAA0930, SPI1, PIK3R5, CCR6, ARHGAP4, PTK2B, SRCAP, PIWIL4, STK32C, DOCK8-AS1, SHISA7, TTC7A, HYAL3, ARHGEF1, HPD, MOB3A, NOD2,
LOC100506585, BTBD2, C1orf162, EXOC3, PPP1R12C, MS4A7, AFF1, PDE3B, OLIG1, TIPE2, OSCAR, EMB, MT1G, WT1-AS, CCL23, CSNK1G2, ABCB10, PRMT7, RNF166, SERPINI2, TMEM121B, GBGT1, MS4A6A, TRPM2, TRIR,
TREM2, LYZ, UTF1, DEPDC5, FOXP1-IT1, SUPT5H, TIFAB, HMX2, LYST, PRR22, ARHGAP9, MBD3, ADGRG5, PGLS, LOC100288432, LOC100505903, FAM32A, PPP6R1, LOC100652912, FUT7, MATK, GALK1, TGM5, TAOK2, NAV3,
PRG2, ST3GAL3, LOC151174, SEMA3G, PREB, ABCA2, LILRA1, LOC339975, CEBPA, MAZ, MYO1F, LOC100506866, USP20, TMEM102, TTTY14, ELOVL3, RFX2, ZNF516, LOC285972, FRY, LOC100507110, PIGQ, DOT1L, AKAP8, CLEC11A,
CD101, BAHCC1, CLEC10A, PIP5K1C, SYMPK, MIDN, AP5B1, IL12RB1, NLRP3, CFAP119, RHOXF1, IRF8, RNASE2, CFP, LOC100294362, SLC66A1, LOC100652740, PITX1, TSKS, SLC75A1, CD300LF, GHDC, STAC3, LAMP5, MS4A4A,
FES, MYBPH, CCR2, STK11, NRROS, DCANP1, DENND3, RRN3P2, SNAI3, SIRPB1, DOK2, COL24A1, APOBR, RNASE2CP, ZBTB7A, SIRPB2, BCL2L10, REXO1, LMO2, CARD9, WAS, CD180, NAA80, IL17RA, ELANE,
RASGRP2, ASGR2, ABCD1, MAU2, FOXP2, PNPLA6, ALOX12, ADAT3, GFI1, HAL, ZNF524, MS4A14, SPN, TRAPPC5, NKD2, LOC90834, RREB1, MUM1, LOC80054, FLT3, PARVG, REX1BD, CIB3, LENG9, ARMH1,
IRAK3, LENG8, TSPAN32, INTS5, DPEP2, ZNF628, RNASE3, CFD, FRY-AS1, PSMA8, ZNF276, PLPPR2, P2RX1, CSF1R, TASL, GRB2, ANP32A-IT1, GPR20, CCR1, VENTX, PPP1R27, ZFP36L2, ATP8B4, CISH, IRF2BP1,
MAST3, LST1, JUND, FCER1G, LILRB4, LPAR4, NCKAP1L, MYO7A, SLAMF8, MMP25, PLPPR3, RAB37, LAIR1, KCNK10, LTC4S, STXBP2, NEUROG3, CCDC78, BAZ2B, OPA3, MIR646HG, SFMBT2, CACNA2D4, RUNX1, LOC729296,
ZEB2, IL18BP, MVB12B, ADCY9, SLC22A16, CIDEB, NCF4, SPEF2, LRRC25, ZNF169, GMIP, FAM78A, CSMD3, SIGLEC17P, NKAPP1, ANKRD35, CXCR2, EMILIN2, KCNAB2, INO80D, WDR49, SNX32, RPS6KA4, COL23A1, LOC643072,
MS4A3, AZU1, CEACAM4, LOC100288152, ADISSP, ERICH4, MAP2K7, MLC1, FGL2, SLC28A3, LOC100506882, KCNE5, TYK2, TONSL, ZNF230, XK, LOC283663, AIF1, BIN2, MEF2D, TNFSF13B, UBALD1, KIF17, SIGLEC5, NXF3,
BAX, MYPOP, B3GNT7, TYROBP, ZNF526, FCAMR, LOC100506388, FKBP8, GPR88, ZNF763, TRPM4, CABIN1, HORMAD1, XAB2, KCNN2, LRCH4, TELO2, BIN3-IT1, SH3BP1, MKNK1, MYO1G, SPPL2B, CILP2, PTGIR, HLX,
HNRNPUL1, CLTCL1, OSBPL5, STAR, CSF3R, CX3CR1, PARP8, SH3BP2, MAN2B1, LGALS12, HCK, ZNF324B, ADGRA2, ABHD15, CD300C, MEFV, SLC39A3, SIGLEC7, PRTN3, LOC100128751, PLCB2, ADCK5, LRRC45, TLR2, HCST,
UPK3A, RNASE6
